Transcription factor: Nfib (nuclear factor I/B)
Species: Mus musculus
Database: DoRothEA, low-confidence levels D and E
Confidence scale: A (highest, curated) to E (lowest, predicted from motifs or co-expression)

Confidence E, positive mode of regulation (326):
Ncald, Mtus1, Tcf12, Tmem63a, Cyyr1, Runx1t1, Pcdhb17, Ston1, Cnpy4, Gabpa, Fgf10, Trim2, Pla2g5, Rnf152, Tmem135, Ednrb, Folh1, Plcb4, Mgp, Cd34, Psip1, Jam2, Unc5c, Ntn4, Dact2,
Fyn, St6galnac3, Efs, Negr1, Epb41l1, Rin2, Pcdh9, Lpp, Uaca, Jcad, Tmem108, Lrp6, Cav2, Ccnd2, Sycp2, Nrn1, Il33, Dclk1, Fam171b, Setbp1, Abcc9, Pla2r1, Afap1l1, Abi2, Meis1,
Tspan12, Rbms2, Fkbp7, Bmpr1a, Qki, Sncg, Tmem47, Sytl2, Prex2, Cep112, Cadps2, Ssbp2, Phldb2, Csnk1g3, Tle2, Cc2d2a, Zfp462, Prrg1, Ccdc149, Arhgap42, Arhgef10, Cpne8, Trps1, Arl15, Wnk2,
Tcf4, Cdk6, Csgalnact1, Vps13c, Rgl1, Stox2, Rbms1, Dock1, Col25a1, Ttc28, Dsel, Tie1, Hnmt, Gdpd5, Afap1l2, Jag1, Ptpru, Abca9, Erg, C2cd2, Dcn, Tnfsf10, Mid1, Nipal2, Ppp3ca,
Emp2, Bicc1, Emcn, Stx7, Mylk, Klf12, Evi5, Tshz2, Abca6, Chrd, Swap70, Zbtb10, BC049715, Casd1, 4930503L19Rik, Shroom4, Fkbp9, Arhgap12, Mef2c, Lpcat2, Hmgb1, Tll1, Rad54b, Mtap, Zfp521,
Atxn7l1, Itm2a, Poglut3, Chn1, Plscr4, Ldb2, Lix1l, Spry2, Cfi, Pde7b, Dcbld2, P4ha2, Gipc2, Egfr, Stim2, Ptpn21, Tab3, Fbxl7, B2m, Dipk2b, Hip1, Entpd1, Ophn1, Ogfrl1, Slc66a3,
Add3, Ebf2, Srgap2, Hmcn1, Rnf125, Itsn1, Grb10, Id4, Ecscr, Col1a2, Ecm2, Ankrd6, Col5a2, Csrnp3, Agtr1a, Raver2, Rbfox2, Tet1, Gng11, Igfbp4, Palmd, Dpysl3, Slc35g2, Ppp1r9a, Ttll7,
Asap3, Fzd4, Atp8a1, Wipf1, Sgcb, Meox2, Tmod2, Meis2, Arhgap29, Lhfp, Vps36, Leprot, Fign, Ednra, Nova1, Zdhhc17, Slc16a2, Ebf3, Itgb8, Plcg2, Cnrip1, Ets1, Ebf1, Mbp, Zmym4,
Sgce, Kalrn, Cep170, Chic1, Epb41l2, Tceal7, Slc16a4, Wfdc2, Ttc23, Fli1, Dpysl2, Mdfic, Tgfbr2, Igip, Osgepl1, Plcl1, Pcdhb20, 2510009E07Rik, Tcim, Irak3, Kdr, Wwtr1, Lrch3, Mllt3, Smad4,
Nav3, Rassf9, Tinagl1, Gucy1a1, Fkbp10, Rftn2, Col6a3, Cap2, Camkk2, Cfl2, Atf7, Septin8, Pls3, Picalm, Slc39a10, Aspa, Fmod, Nes, Nfia, Arhgap18, Zfp791, Rai14, Sptbn1, Atp2b4, Abca8b,
Zfpm2, Erbb4, Sorbs2, Chrdl1, Sulf1, Nek5, Epdr1, Pkp4, Il17rd, Bicd1, Ntrk2, Ca5b, Ppp1r12a, Plcb1, Elk4, Mark1, Yap1, Ptk2, Adh1, Zdhhc15, Dtna, Fgf12, Cav1, Cdkn1a, Pard3b,
Napa, Clstn2, Dach1, Mcc, Plcxd3, Man1c1, Mbnl1, She, Zfp280d, Pacsin3, Cdh6, Adgrl2, Fut8, Wwp1, Fam78b, Prrx1, Dzip1, Gucy1a2, Cavin1, Dok5, Cdc42bpa, Rbms3, Adgrl3, Cxxc4, Entrep1,
Rhoj, Tmem263, Mmp16, Fer, C7, Antxr1, Septin7, Pde9a, Arhgdib, Flrt2, Pkd2, Rarb, Nrp1, Nr2f2, Peak1, Katnal1, Pir, Mmrn2, Cyp4x1, Cyp39a1, Tent5a, Agtr1b, Pde5a, Tusc3, Prickle2,
Zbtb18
